Organism: Homo sapiens
Source: ChEA3 tissue library, ovary
Content: genes co-expressed with the factor in samples of this tissue

Co-expressed genes (300):
ERVW-1 C6orf118 NLRP13 PLAC8L1 CDH9 POTED TEX26 ROPN1B PRAMEF1 LY9 SYNJ1 AOX2P PKD1L3 MYL6P4 PLA2G1B TTLL5 ZNF705G PPP1R17 NBPF22P KCNH7 ARGFX LRCH3 PHF11 SLC10A2 SIGLECL1
DNAH9 KIZ STXBP4 SIGLEC9 ERC2 GOLGA6L22 SPDYE11 EFCAB6 ARHGAP23P1 SPACA5 TRPM3 RPS4XP14 IQUB OPRPN TAS2R13 CCDC148 PNLIP CATSPERB WDR93 TRIM51HP ANKRD36BP2 RGSL1 KRT2 SPDYE10 UGT3A1
CNOT2 KCNC2 MIR9-1HG TTC21A MAEL CFAP43 MTCO3P16 CH17-472G23.4 PRR20C NPAP1 OR7E59P CFAP65 TMEM232 MDGA2 NEK10 POTEA DMRTC1B ZNF546 DTWD2 PRAMEF18 RP11-989E6.13 OPRM1 RP11-346I3.2 ANKRD62 RP1-13D10.2
IFT80 EFCAB8 DMP1 LINC00674 GXYLT1P4 ARHGAP15 ABI3BP RYR3 VWA5B1 HSD3BP4 GRM3 RP11-65N13.6 SLC5A8 NBPF5P GXYLT1P3 CEACAM20 HCRTR2 PRR20A PRR20B PRR20D PRR20E SLC12A1 RBMX2P5 TRAV10 ZNF780A
SLITRK1 RP11-15G8.1 SMIM2 CTC-490E21.13 SETD4 NBPF13P CTB-23I7.3 OR52N4 CTD-2311M21.2 ST6GALNAC3 AC005040.3 FTHL17 KRT16P1 GUSBP8 RALGAPA1P1 ZC3H6 SPATA31C2 GJE1 DNAH7 ANKRD26 ARL17B TCERG1L FAM153A PKD2L1 CRLF2
AC074141.3 MTND6P3 CASP8 RAP1BP2 ZC3H13 NBPF14 CCDC60 TTC29 PRKG2 NHLH1 SPDYE9 FOXP2 SPEF2 SLC13A1 RP11-314N2.2 ZNF578 HMGB3P11 RP11-624D20.1 SLITRK2 RP11-147B8.4 AQP10 RP11-632K20.6 UGGT2 CCKAR LRRC36
TRPM6 ZNF766 TTC41P NUTM2HP CCDC81 NPIPB6 RXRG NPIPB5 CERS3 ZNF814 CNTNAP3B SELE RP11-574M7.2 RPL23AP36 DNM3 CRB1 PYHIN1 ASB4 OR9Q1 LOXHD1 CNPY1 MALRD1 RP11-383G6.4 STK31 API5P1
AL590763.5 OR3A3 ZNF28 SEPTIN12 AC005307.3 CD96 RNASE2 OR56A7P CEP112 OR7E35P CCDC141 PDS5B P2RY13 VPS13B RP11-751L19.1 COL19A1 GRID2 PRAMEF14 XRCC6P2 IGKV1D-42 ZNF577 OR1L6 GALP CYP2B6 MAGEB10
DHRS7C RSPH10B2 EML6 PEBP4 ZNF208 FAM153B SELP RP11-323K10.1 AC004980.10 CATSPERT CELA3B SPDYE16 ZNF662 ADCY10 CHRM1 MAPRE1P1 GML OR4D5 CFAP44 OR7E26P OFCC1 HMGB1P17 ACTG1P23 ABCA12 RSPH10B
TBC1D32 ASS1P5 CTD-2299E8.1 MKRN4P RP11-487I5.4 MAGEE2 NECAP1P2 RP11-560B16.5 SHOC1 ADAM20P3 SSR1P2 OR4A7P KCNS2 THAP12P4 H3P38 ZBBX IGHV3-75 OR4A43P RP6-127F18.2 RP11-485B17.10 RP11-210K20.6 RP11-758H6.1 RPSAP68 RP11-504E21.1 GABRA4
RP11-430G17.1 RP11-608O8.2 CTD-2593A12.3 UPP2 MTATP6P4 RP11-400G3.3 GRIP1 DPRX CENPC MBL3P RP11-391J13.1 MLECP1 AC241377.1 AL023806.1 ULK4 HNRNPKP1 RP11-216N21.1 SPATA4 EI24P3 RP4-575N6.2 OR1D2 AP001425.14 IGHV1OR16-2 BRD9P1 MCOLN2
SLC35G4 OR7A3P LRRC74A IQCF3 RP11-1003J3.1 EVI5 NOX5 FAM135B SHPRH HYDIN2 MYH8 OR11H3P CTD-2554C21.2 RXFP2 MTHFD2P7 RABGAP1L SAP18P3 RP11-465I4.3 RP11-345E19.2 TCEAL5 CTD-2315A10.2 WEE2 ABHD18 SPAG11B RP11-420O16.2

Transcription factor: ZNF226 (zinc finger protein 226)
